Organism: Homo sapiens
Source: Harmonizome
gene-tissue co-occurrence scores from text-mining biomedical abstracts

## mda-panc-28 cell
Human pancreatic adenocarcinoma cell line. (BRENDA Tissue and Enzyme Source Ontology, BTO_0003303)
Genes: FUT6, ST3GAL4, FUT3, SELE

## genital chamber
A copulatory invagination. In females, sometimes forms a tubular vagina that is often developed to form a bursa copulatrix. In males, a ventral invagination containing the phallic organs. (BRENDA Tissue and Enzyme Source Ontology, BTO_0004683)
Genes: NPS

## sup-m2 cell
Human anaplastic large cell lymphoma (ALCL) cell line; derived from the cerebrospinal fluid of a 5-year-old girl with refractory malignant histiocytosis. (BRENDA Tissue and Enzyme Source Ontology, BTO_0004775)
Genes: ALK, CDKN1B, AKT1

## clitoral smooth muscle
Genes: PDE5A, NOS3

## internal secretion
A hormone; a substance secreted by an organ or structure of the endocrine system. (BRENDA Tissue and Enzyme Source Ontology, BTO_0002978)
Genes: SRRM2, INS, GCG, GIP, LYZ, SERPINC1

## gingival cancer cell line
Genes: CA9, ONECUT3, CYP26B1, ANXA5, PTGDS, PPIG

## lip epithelium
Genes: KRT10, ERCC1, DSP, MSH2, TP53

## superficial temporal vein
The superficial temporal vein is a vein of the side of the head. (BRENDA Tissue and Enzyme Source Ontology, BTO_0003748)
Genes: PITX1, GAA, NOTCH1

## nci-h522 cell
Human non-small cell lung cancer adenocarcinoma cell line. This line was derived from a lung cancer obtained from a 60 years old caucasian male patient prior to therapy. (BRENDA Tissue and Enzyme Source Ontology, BTO_0003536)
Genes: CLCA1

## trypanosomoid cell line
Genes: SPAG6, DNAI1, FSCN1

## neuron-oligodendrocyte coculture
Genes: SEMA4D, OLIG1, OLIG2, GFAP, NRG1

## immune stem cell
Hematopoietic stem cell. (BRENDA Tissue and Enzyme Source Ontology, BTO_0004317)
Genes: IGF1

## sublingual gland duct
The duct associated with sublingual salivary gland. Located on the floor of the oral cavity, inferior to the tongue. (BRENDA Tissue and Enzyme Source Ontology, BTO_0004558)
Genes: NHS, SIGLEC10, TP53, PGR, REN, DNAH8

## nci-h2009 cell
Human lung adenocarcinoma cell line; tumor stage 4; derived from metastatic site: lymph node. (BRENDA Tissue and Enzyme Source Ontology, BTO_0003242)
Genes: SLC6A1, FOLH1

## oropharyngeal carcinoma cell line
Genes: EIF4EBP1, RPS6KB1, MTOR

## deep inguinal lymph node
One of several small inconstant lymph nodes, proximal, intermediate and distal deep to the fascia lata and medial to the femoral vein; they receive lymph from the deep structures of the lower limb, from the glans penis and from superficial inguinal nodes; efferents pass to the external iliac nodes. (BRENDA Tissue and Enzyme Source Ontology, BTO_0004548)
Genes: SCN10A, KLK3, APP, SELE, ESAM

## anterior olfactory lobule
Genes: GAL

## white prepupa
In Drosophila metamorphosis there is a 15 minute period after puparium formation, during which the cuticle is white. At this stage, the animal is called a white prepupa. (BRENDA Tissue and Enzyme Source Ontology, BTO_0001459)
Genes: RING1, DDC, HSPA4

## gastroesophageal cancer cell
Genes: CSE1L, ZNF217, MYBL2, TOP2A

## tail fin cell line
Genes: MAZ, FADS1, FADS2, NEFH, SCD

## anterior visceral ectoderm
The anterior visceral ectoderm is an extra-embryonic tissue in the early mouse embryo that is involved in inducing anterior regions of the embryo. (BRENDA Tissue and Enzyme Source Ontology, BTO_0003362)
Genes: CHST15, MDK

## follicular adenoma cell
Adenoma of the thyroid in which the cells are arranged in the form of follicles. (BRENDA Tissue and Enzyme Source Ontology, BTO_0003873)
Genes: PAX8, SLC5A5, RET, TG

## embryonic brain cortex cell line
Genes: PSCA, CDK5, APP, ENO2

## anterior adductor muscle
Two dorsal muscles, called adductors, extend transversely between the valves, one at the anterior end and the other at the posterior end. (BRENDA Tissue and Enzyme Source Ontology, BTO_0002620)
Genes: ACHE

## posterior olfactory lobule
Genes: NPS, GAL, CHAT, CRH, NPY, GNRH1

## m-1 collecting duct cell
Mouse collecting duct cell line; established from normal renal tissue taken from a mouse transgenic for the SV40 early region. The cells retain many characteristics of cortical collecting duct cells including morphology and CCD antigens. (BRENDA Tissue and Enzyme Source Ontology, BTO_0004545)
Genes: PTGS1, PTGS2

## parotid gland duct epithelium
Genes: KITLG

## ventral intermediate nucleus of thalamus
A nucleus medially located within the ventral nuclei of the thalamus. (BRENDA Tissue and Enzyme Source Ontology, BTO_0002469)
Genes: VIM, NADK

## fanconi anemia disease specific cell type
Fanconi's anemia is a disease passed down through families (inherited) that mainly affects the bone marrow. It results in decreased production of all types of blood cells. Fanconi's anemia is different from Fanconi syndrome, a rare kidney disorder. (BRENDA Tissue and Enzyme Source Ontology, BTO_0005035)
Genes: BRCA2, FANCA

## granulosa-theca cell tumor cell
An ovarian tumor predominantly composed of either granulosa cells (follicular cells) or theca cells, and often associated with excessive production of estrogen, with hyperplasia and carcinoma of the endometrium. When luteinized, i.e., having cells resembling those of the corpus luteum, it is known as luteoma. (BRENDA Tissue and Enzyme Source Ontology, BTO_0002848)
Genes: GNRH1


Collection: TISSUES Text-mining Tissue Protein Expression Evidence Scores
